Gene set: muscle abnormality related to mitochondrial dysfunction
Species: Homo sapiens
Database: Harmonizome dataset HPO Gene-Disease Associations
Link: http://compbio.charite.de/hpoweb/showterm?id=HP:0003800
Set type: phenotype
Association: gene-phenotype associations by mapping disease genes to disease phenotypes
Measurement: association by data aggregation

Genes (19):
- TACO1 (translational activator of cytochrome c oxidase I)
- FASTKD2 (FASTK mitochondrial RNA regulator 2)
- COX20 (cytochrome c oxidase assembly factor COX20)
- POLG2 (DNA polymerase gamma 2, accessory subunit)
- COX6B1 (cytochrome c oxidase subunit 6B1)
- AGK (acylglycerol kinase)
- RRM2B (ribonucleotide reductase regulatory TP53 inducible subunit M2B)
- POLG (DNA polymerase gamma, catalytic subunit)
- ISCU (iron-sulfur cluster assembly enzyme)
- COX10 (cytochrome c oxidase assembly factor heme A:farnesyltransferase COX10)
- COA5 (cytochrome c oxidase assembly factor 5)
- TWNK (twinkle mtDNA helicase)
- TYMP (thymidine phosphorylase)
- PUS1 (pseudouridine synthase 1)
- COX14 (cytochrome c oxidase assembly factor COX14)
- ETHE1 (ETHE1 persulfide dioxygenase)
- TK2 (thymidine kinase 2)
- PET100 (PET100 cytochrome c oxidase chaperone)
- SLC25A4 (solute carrier family 25 member 4)
